dUTP pyrophosphatase (DUT)
Therapeutic Target Database, clinical trial target

Gene: DUT
Synonyms: Deoxyuridine 5' triphosphate nucleotidohydrolase, mitochondrial; DUT
Class: Acid anhydrides hydrolase
EC number: EC 3.6.1.23
Function: This enzyme is involved in nucleotide metabolism: it produces dUMP, the immediate precursor of thymidine nucleotides and it decreases the intracellular concentration of dUTP so that uracil cannot be incorporated into DNA. {ECO:0000269|PubMed:8805593}.

Drugs by highest clinical status
Phase 2: TAS-114 (inhibitor)
